Transcription factor: ZNF223 (zinc finger protein 223)
Species: Homo sapiens
Database: ChEA3 tissue library, all tissues
Content: genes co-expressed with the factor in samples of this tissue

Co-expressed genes (300):
AC084219.2, ZNF501, GUCY1B1, TCAIM, FABP5P3, LYPD1, KLF7P1, ANGPT1, CCDC90B, NEMP2, RP11-252I14.1, ZNF568, TMEM38B, AC007559.1, ABI1, ZNF714, TMPRSS11CP, COX15, NDUFAF1, SUMO2P7, PGAP4, DHFR2, UGT2A1, TCP11L1, EGFEM1P,
RP11-420K14.3, PARP2, NAPEPLD, C19orf73, PCDHA11, WDR48, KB-1090H4.2, BLTP3B, RP11-269C4.1, GRIK4, SP4, TTF1, AC004019.10, C9orf43, NAP1L3, RO60, DDX3P1, AC007326.1, CXADR, H3-3B, SKP1, THSD7A, NEK3, COX20P2, RSBN1,
PEX3, RP11-460G11.2, SRP9, ZNF699, PTBP2, AOX3P, TDP1, CTC-559E9.6, DPY19L2, COX7B2, MSRB3, SOCS2, RP11-476B13.2, TRPC2, ZNF548, SRGAP2C, NPM1P38, TMEM267, PAAF1, PROS2P, CR848007.2, ZC2HC1A, YWHAZP7, HTR5BP, CRYZL1,
RP11-162G10.1, IFT74, SYCE1L, SKINT1L, C6orf62, HACE1, ADAM18, NSUN6, CACUL1, RP11-545E8.1, PNMT, FTH1P22, MAGI2, DOLK, VTA1, RAB18, AP3B2, ZNF521, RP11-662B19.1, PAFAH1B2, MEAF6, NUDT3, ZNF525, AC090154.1, ZNF529,
TAF1L, TIMCCP1, YWHAQP5, CRB1, ZNF544, C17orf75, ZNF432, OXT, TMEM135, BAG4, CDH9, P2RX3, SLC16A9, SUZ12P1, ENY2, LRRTM2, KCNA4, YAF2, RANBP17, SLC25A53, ZNF382, ZNF674, ZNF675, MEIOSIN, MLLT11,
RUNX1T1, SLC37A3, ZNF470, RP11-678L1.1, RHOT1, MKKS, TMEM185AP1, GLP1R, DPY19L2P4, ANKRD20A4P, ATAT1, RP5-859M6.1, NIM1K, HMGB1P4, RP11-350E12.5, CA5BP1, CDH7, GABPB1, RP1-101G11.2, GTPBP10, GNRHR2P1, ZNF385C, PABPC1P11, DDX5, ZDHHC15,
BORCS7, MYADML, CTD-2126E3.5, RP11-754I20.3, GAD1, HLA-L, TAS2R42, SCP2, CLLU1, CSNK1A1, RP11-597G23.1, ZNF233, NEUROD6, KCNV1, COX6A1P3, IFT56, RP11-420K14.2, SPAG16, NOL11, ZNF215, RP11-606M12.1, RP11-382D8.5, KRT17P7, RP11-646I6.3, COIL,
RP11-546B8.6, RBM18, UPRT, OPRM1, KRABD1, NPIPA2, SLX4IP, PRH1, LHFPL5, TUBA1A, FAM110B, PCDHA9, ZNF566, NAA15, ZNF226, RPS12P20, SEPTIN7, FAM171B, RP11-217O12.1, INTS9, PSPHP1, GABARAPL2, TEFM, ATP5MGP4, IGFL4,
SULT1C5P, H3P44, ZNF138, SRFBP1, PRKY, L3HYPDH, CTC-539A10.7, KLHL7, SSBP2, CGGBP1, ANKRD10, UBE2B, ZNF573, ZBED8, CCDC142, ZNF140, RP11-332O19.2, B3GALNT1, NOL4L, SVBP, RP1-76C18.1, AL365202.1, HERC2P9, ZNF559-ZNF177, TOGARAM1,
AC016712.1, C5orf15, PATE4, RP11-37J13.1, GPATCH3, DNAH10OS, MFSD8, EMC4, CENPCP1, VDAC3, TMEM41B, OLA1P3, WASHC2EP, EXOC1, WSB1, ATL1, CA13, NAA20, FYB2, CATSPERB, CALM2, BIVM, IFIH1, SLC30A2, AP006285.1,
AP006285.2, DMBT1L1, RPL12P37, WDR47, MAGED4B, RP11-33B1.1, TSG101, KRT17P5, COX18, KIAA1586, CNOT9, YWHAZP2, LCLAT1, ZNF32, TBC1D32, NTPCR, NREP, SLC25A21, RBMXP1, CNOT4, SERF1A, C10orf95, ATF7IP, CTD-2054N24.1, RP11-58E21.1,
METTL22, GDF5-AS1, FAM218A, OSBPL9P4, NFIB, TMEM187, RP11-457K10.2, RP13-580B18.1, TSPYL1, ZBED11, FAM151B, ACP6, MARCHF6, MRPL44, C2orf68, PDS5B, TAF7, ZNF2, C5orf58, SCGB2B2, CEP95, CCDC158, GNAI1, METTL14, WNK3
